Organism: Homo sapiens
Source: miEAA, GO Annotations indirect mature

microRNAs (153):
hsa-let-7a-5p, hsa-let-7b-5p, hsa-let-7c-5p, hsa-let-7d-5p, hsa-let-7e-5p, hsa-let-7f-5p, hsa-let-7g-5p, hsa-let-7i-5p, hsa-miR-100-5p, hsa-miR-106a-5p, hsa-miR-106b-5p, hsa-miR-1178-5p, hsa-miR-1182, hsa-miR-1225-3p, hsa-miR-1229-3p, hsa-miR-1233-3p, hsa-miR-1247-3p, hsa-miR-1258, hsa-miR-1276, hsa-miR-1283, hsa-miR-1289, hsa-miR-129-5p, hsa-miR-1301-3p, hsa-miR-130b-3p, hsa-miR-132-3p,
hsa-miR-1322, hsa-miR-140-3p, hsa-miR-141-3p, hsa-miR-142-3p, hsa-miR-149-5p, hsa-miR-17-5p, hsa-miR-1827, hsa-miR-187-3p, hsa-miR-192-5p, hsa-miR-193b-3p, hsa-miR-202-3p, hsa-miR-20a-5p, hsa-miR-20b-5p, hsa-miR-21-5p, hsa-miR-212-3p, hsa-miR-215-5p, hsa-miR-219b-3p, hsa-miR-221-3p, hsa-miR-23b-3p, hsa-miR-24-3p, hsa-miR-25-5p, hsa-miR-26a-5p, hsa-miR-26b-5p, hsa-miR-29b-1-5p, hsa-miR-302f,
hsa-miR-3140-3p, hsa-miR-3152-3p, hsa-miR-3153, hsa-miR-3160-3p, hsa-miR-3190-5p, hsa-miR-3198, hsa-miR-335-5p, hsa-miR-339-5p, hsa-miR-3613-3p, hsa-miR-3614-5p, hsa-miR-3650, hsa-miR-3662, hsa-miR-3675-3p, hsa-miR-3680-3p, hsa-miR-376c-3p, hsa-miR-3909, hsa-miR-3926, hsa-miR-3929, hsa-miR-3940-3p, hsa-miR-411-5p, hsa-miR-4294, hsa-miR-4307, hsa-miR-4309, hsa-miR-4318, hsa-miR-432-5p,
hsa-miR-4323, hsa-miR-4325, hsa-miR-4421, hsa-miR-4458, hsa-miR-4478, hsa-miR-4487, hsa-miR-4500, hsa-miR-450b-3p, hsa-miR-450b-5p, hsa-miR-455-3p, hsa-miR-4649-3p, hsa-miR-4668-5p, hsa-miR-4684-5p, hsa-miR-4693-5p, hsa-miR-4714-3p, hsa-miR-4719, hsa-miR-4722-5p, hsa-miR-4758-3p, hsa-miR-4768-3p, hsa-miR-4786-5p, hsa-miR-4790-3p, hsa-miR-4798-5p, hsa-miR-485-5p, hsa-miR-494-3p, hsa-miR-507,
hsa-miR-5089-5p, hsa-miR-519a-3p, hsa-miR-519b-3p, hsa-miR-519c-3p, hsa-miR-519d-3p, hsa-miR-526b-3p, hsa-miR-548c-3p, hsa-miR-548s, hsa-miR-557, hsa-miR-5571-5p, hsa-miR-558, hsa-miR-567, hsa-miR-5692a, hsa-miR-5699-3p, hsa-miR-590-5p, hsa-miR-593-3p, hsa-miR-610, hsa-miR-615-3p, hsa-miR-6499-3p, hsa-miR-6504-3p, hsa-miR-6507-3p, hsa-miR-6513-5p, hsa-miR-6516-5p, hsa-miR-658, hsa-miR-665,
hsa-miR-6728-5p, hsa-miR-6732-3p, hsa-miR-6733-5p, hsa-miR-6739-5p, hsa-miR-6740-5p, hsa-miR-6746-5p, hsa-miR-675-5p, hsa-miR-6750-3p, hsa-miR-6771-3p, hsa-miR-6771-5p, hsa-miR-6808-5p, hsa-miR-6813-3p, hsa-miR-6849-3p, hsa-miR-6852-3p, hsa-miR-6884-5p, hsa-miR-6888-5p, hsa-miR-6893-5p, hsa-miR-6895-3p, hsa-miR-7160-5p, hsa-miR-7162-3p, hsa-miR-769-3p, hsa-miR-8088, hsa-miR-892a, hsa-miR-93-3p, hsa-miR-93-5p,
hsa-miR-940, hsa-miR-98-5p, hsa-miR-99a-5p

microRNA set: protein localization to chromosome, centromeric region (GO:0071459)
